# embryonic hemopoiesis

Organism: Danio rerio
Source: ZFIN single-gene phenotypes, by affected structure or process
Aspect: biological process

The stages of blood cell formation that take place within the embryo.

Genes whose perturbation gives this phenotype (29):
- adam8a (ADAM metallopeptidase domain 8a): (disrupted) WT + MO2-adam8a ZDB-PUB-100719-21; (disrupted) WT + MO1-adam8a ZDB-PUB-100719-21
- cbfa2t3 (CBFA2/RUNX1 partner transcriptional co-repressor 3): (disrupted) WT + MO1-cbfa2t3 ZDB-PUB-061205-1
- ccr7 (C-C motif chemokine receptor 7): (disrupted) sd2Tg; y1Tg + MO1-ccr7 ZDB-PUB-050818-2; (disrupted) WT + MO1-ccr7 ZDB-PUB-050818-2
- cdk9 (cyclin dependent kinase 9): (disrupted) WT + MO1-cdk9 ZDB-PUB-061205-1
- chrd (chordin): (disrupted) chrd<tm84/tm84> ZDB-PUB-080826-40
- cxxc1b (CXXC finger protein 1b): (disrupted) WT + MO1-cxxc1b ZDB-PUB-061020-25
- etnppl (ethanolamine-phosphate phospho-lyase): (disrupted) sd2Tg; y1Tg + MO1-etnppl ZDB-PUB-050818-2; (disrupted) WT + MO1-etnppl ZDB-PUB-050818-2
- etsrp (ETS1-related protein): (disrupted) AB + MO2-etsrp ZDB-PUB-080826-40
- foxm1 (forkhead box M1): (disrupted) sd2Tg; y1Tg + MO1-foxm1 ZDB-PUB-050818-2; (disrupted) WT + MO1-foxm1 ZDB-PUB-050818-2
- gon4lb (gon-4 like b): (disrupted) gon4lb<sq3/sq3> ZDB-PUB-070330-17
- ier3ip1 (immediate early response 3 interacting protein 1): (disrupted) WT + MO1-ier3ip1 ZDB-PUB-050818-2; (disrupted) sd2Tg; y1Tg + MO1-ier3ip1 ZDB-PUB-050818-2
- irak3 (interleukin 1 receptor associated kinase 3): (disrupted) WT + MO1-irak3 ZDB-PUB-050818-2; (disrupted) sd2Tg; y1Tg + MO1-irak3 ZDB-PUB-050818-2
- lmo2 (LIM domain only 2 (rhombotin-like 1)): (decreased process quality) lmo2<vu270/vu270> (AB) ZDB-PUB-120724-24; (decreased process quality) lmo2<vu270/vu270>; s843Tg ZDB-PUB-120724-24
- lmo4la (LIM domain only 4-like a): (disrupted) WT + MO1-lmo4a ZDB-PUB-061205-1
- mafba (MAF bZIP transcription factor Ba): (disrupted) sd2Tg; y1Tg + MO1-mafba ZDB-PUB-050818-2; (disrupted) WT + MO1-mafba ZDB-PUB-050818-2
- mrps6 (mitochondrial ribosomal protein S6): (disrupted) sd2Tg; y1Tg + MO1-mrps6 ZDB-PUB-050818-2; (disrupted) WT + MO1-mrps6 ZDB-PUB-050818-2
- myct1a (myc target 1a): (disrupted) WT + MO1-myct1a ZDB-PUB-050818-2
- npas4l (neuronal PAS domain protein 4 like): (disrupted) npas4l<s5/s5> ZDB-PUB-080826-40
- prkcbb (protein kinase C, beta b): (disrupted) WT + MO1-prkcbb ZDB-PUB-050818-2; (disrupted) sd2Tg; y1Tg + MO1-prkcbb ZDB-PUB-050818-2
- rassf8b (Ras association domain family member 8b): (disrupted) WT + MO1-rassf8b + MO2-rassf8b ZDB-PUB-050818-2; (disrupted) sd2Tg; y1Tg + MO1-rassf8b + MO2-rassf8b ZDB-PUB-050818-2
- rps7 (ribosomal protein S7): (decreased process quality) rps7<hi1034bTg/hi1034bTg> ZDB-PUB-140531-7
- slc40a1 (solute carrier family 40 member 1): (disrupted) WT + MO1-slc40a1 ZDB-PUB-050818-2; (disrupted) sd2Tg; y1Tg + MO1-slc40a1 ZDB-PUB-050818-2
- snx5 (sorting nexin 5): (disrupted) sd2Tg; y1Tg + MO1-snx5 ZDB-PUB-050818-2; (disrupted) WT + MO1-snx5 ZDB-PUB-050818-2
- socs1a (suppressor of cytokine signaling 1a): (disrupted) WT + MO1-socs1a ZDB-PUB-110425-8
- sparc (secreted protein, acidic, cysteine-rich (osteonectin)): (disrupted) sd2Tg; y1Tg + MO1-sparc ZDB-PUB-050818-2; (disrupted) WT + MO1-sparc ZDB-PUB-050818-2
- spry4 (sprouty homolog 4 (Drosophila)): (disrupted) WT + MO1-spry4 + MO2-spry4 ZDB-PUB-050818-2; (disrupted) sd2Tg; y1Tg + MO1-spry4 + MO2-spry4 ZDB-PUB-050818-2
- suz12a (SUZ12 polycomb repressive complex 2 subunit a): (disrupted) sd2Tg; y1Tg + MO1-suz12a ZDB-PUB-050818-2; (disrupted) WT + MO1-suz12a ZDB-PUB-050818-2
- tal1 (T-cell acute lymphocytic leukemia 1): (disrupted) AB + MO4-tal1 ZDB-PUB-080826-40
- tmem88a (transmembrane protein 88 a): (decreased process quality) WT + MO3-tmem88a + MO4-tmem88a ZDB-PUB-130816-37

Further genes annotated to more specific terms (40):
ezh2, ak3, kat5a, kdm6bb, eaf1, gata1a, tet2, klf3, cdan1, slc25a37, gfi1aa, glrx5, c1ql4l, sox17, nop10, hdac9b, rps24, hoxd4a, ago2, mta3, osr1, etv5a, hif1al, epor, klf6a,
adnp2a, kat8, aggf1, birc5b, rpl5a, cicb, jmjd1cb, smarca1, klf17, rnf145b, drll.3, arhgef3, chrac1, rps29, stat5a

Identifier: GO:0035162
Synonyms: embryonic haematopoiesis; embryonic haemopoiesis; embryonic hematopoiesis
Parent terms: is a hemopoiesis; is a embryonic organ development
Child terms with annotated genes: primitive hemopoiesis (42)
